Disease: esophageal atresia
Species: Drosophila melanogaster
Database: Alliance of Genome Resources disease annotations
Description: Congenital abnormality characterized by the lack of full development of the ESOPHAGUS that commonly occurs with TRACHEOESOPHAGEAL FISTULA. Symptoms include excessive SALIVATION; GAGGING; CYANOSIS; and DYSPNEA.
Identifier: DOID:10485
Synonyms: congenital atresia of esophagus; congenital imperforate esophagus; Esophageal Atresias; imperforate esophagus; oesophageal atresia
Parent terms: is a esophageal disease; is a Digestive System Abnormalities
Child terms with annotated genes: esophageal atresia/tracheoesophageal fistula (3); syndromic microphthalmia 3 (1)
Evidence codes: IEA electronic annotation

Associated genes (1):
- CG4849 (uncharacterized protein): implicated via orthology, IEA based on EFTUD2 (Hsa)

Further genes annotated to more specific terms (4):
D, alpha-Cat, ci, hh
